# Limb Ischemia

Organism: Homo sapiens
Source: Harmonizome dataset DisGeNET Gene-Disease Associations
Set type: disease
Association: gene-disease associations curated from genetic association studies
Measurement: genetic association by data aggregation from genome-wide association and other genetic association studies

Genes (158):
ANGPT1, TNFRSF11B, NTSR1, IL6, IL2RB, PROK2, NOS3, ACTA2, CD34, CASP1, IL10, TXNIP, NPPB, POTEM, SIGLEC5, MPO, KLF2, ALOX15, NGF, TLR2, MTHFR, CDK9, ACTBL2, TIMP1, SOAT1,
FXYD5, PPBP, MAPK14, TCF3, EPO, PEAR1, ITGAL, APOE, TACR1, IGF1, KHSRP, SERPINA4, FURIN, GLRX, BACH1, LOC105371045, TLR4, NTF3, VCAN, RBBP6, CXCR4, COL18A1, PRKRA, F5, MOK,
ACKR3, ZNF415, ALB, SIGLEC7, CHRM3, IL1B, VWF, EPAS1, TNFRSF1B, ESM1, EIF3E, PGPEP1, ATXN1, PADI4, KDR, LEPR, EPHB4, MSC, CAMP, NEUROG1, TNF, HCLS1, ATOX1, AGER, AIF1,
TSPO, HMGB1, PLAU, TEK, FAM3A, EDN1, OGN, HGF, FGFR1, HIF1A, GDE1, PSIP1, BDNF, CYP2C19, GABPA, EZH2, VEGFA, FHL5, BGN, TRERF1, EFNB2, EDIL3, RAC1, GPI, DUSP5,
F2, ACTG2, AGGF1, ANGPTL6, ITGB5, MEF2A, FGF13, PIK3CD, LEP, DHX40, ACE, RAPGEF3, CLCN3, BUB1B, FGF2, TRPC5, PIK3CA, SPRTN, GRK2, QKI, PEX2, TFRC, HABP2, CUX1, FGF1,
PIK3CG, EZR, MYD88, S100A1, SERPINA3, ITGAM, ACTG1, GDF15, SPP1, PIK3CB, SCG2, NAP1L4, HMOX1, NLRP1, KLK1, VEGFC, PRAP1, GDF11, AKT1, CASP3, NFE2L2, TIMP2, FSTL3, ACOT7, BEST1,
NLRP3, MAPK3, PPIA, NPR1, ITGB2, APC, ATN1, EGLN3

Link: https://www.disgenet.org/browser/0/1/0/C2945695
